Organism: Homo sapiens
Source: Harmonizome dataset NURSA Protein Complexes
Set type: protein complex
Association: protein-protein complex associations by identification of protein in complex recovered using IP-MS
Measurement: protein complex by immuno-precipitation followed by mass spectrometry

Genes (92):
- SERPINA10 (serpin family A member 10)
- CCT2 (chaperonin containing TCP1 subunit 2)
- TUBB2A (tubulin beta 2A class IIa)
- SPTBN4 (spectrin beta, non-erythrocytic 4)
- BBX (BBX high mobility group box domain containing)
- CFAP54 (cilia and flagella associated protein 54)
- WTIP (WT1 interacting protein)
- ATP2B2 (ATPase plasma membrane Ca2+ transporting 2)
- PHACTR4 (phosphatase and actin regulator 4)
- ACTG1 (actin gamma 1)
- SPATA7 (spermatogenesis associated 7)
- DNAH5 (dynein axonemal heavy chain 5)
- HR (HR lysine demethylase and nuclear receptor corepressor)
- SLC27A3 (solute carrier family 27 member 3)
- DDX5 (DEAD-box helicase 5)
- TBR1 (T-box brain transcription factor 1)
- EPRS1 (glutamyl-prolyl-tRNA synthetase 1)
- CPD (carboxypeptidase D)
- HSPA1B (heat shock protein family A (Hsp70) member 1B)
- ZSCAN2 (zinc finger and SCAN domain containing 2)
- EEF1D (eukaryotic translation elongation factor 1 delta)
- PRDX1 (peroxiredoxin 1)
- NDRG1 (N-myc downstream regulated 1)
- HNRNPU (heterogeneous nuclear ribonucleoprotein U)
- TOP2A (DNA topoisomerase II alpha)
- PKD1L1 (polycystin 1 like 1, transient receptor potential channel interacting)
- THTPA (thiamine triphosphatase)
- ANXA6 (annexin A6)
- PTK2B (protein tyrosine kinase 2 beta)
- DCHS2 (dachsous cadherin-related 2)
- JAKMIP2 (janus kinase and microtubule interacting protein 2)
- PCBP1 (poly(rC) binding protein 1)
- HSP90AB1 (heat shock protein 90 alpha family class B member 1)
- HSPA8 (heat shock protein family A (Hsp70) member 8)
- SYNE1 (spectrin repeat containing nuclear envelope protein 1)
- LOC100130283 (uncharacterized LOC100130283)
- DDX17 (DEAD-box helicase 17)
- PCBP2 (poly(rC) binding protein 2)
- SLC22A10 (solute carrier family 22 member 10 (gene/pseudogene))
- SLC66A1 (solute carrier family 66 member 1)
- MYH9 (myosin heavy chain 9)
- CCDC88B (coiled-coil and HOOK domain protein 88B)
- PRDX6 (peroxiredoxin 6)
- FYB2 (FYN binding protein 2)
- TUBA3E (tubulin alpha 3e)
- PCMTD1 (protein-L-isoaspartate (D-aspartate) O-methyltransferase domain containing 1)
- CLIC5 (CLIC family member 5)
- DDB1 (damage specific DNA binding protein 1)
- PTGS1 (prostaglandin-endoperoxide synthase 1)
- TUBA1C (tubulin alpha 1c)
- NAIF1 (nuclear apoptosis inducing factor 1)
- VCP (valosin containing protein)
- DSG1 (desmoglein 1)
- HSPA6 (heat shock protein family A (Hsp70) member 6)
- ACTG2 (actin gamma 2, smooth muscle)
- HSPB1 (heat shock protein family B (small) member 1)
- SPEG (striated muscle enriched protein kinase)
- HSP90AA1 (heat shock protein 90 alpha family class A member 1)
- PIP (prolactin induced protein)
- CCT3 (chaperonin containing TCP1 subunit 3)
- USP2 (ubiquitin specific peptidase 2)
- HSPA2 (heat shock protein family A (Hsp70) member 2)
- ZNF564 (zinc finger protein 564)
- IQGAP1 (IQ motif containing GTPase activating protein 1)
- DDX39A (DExD-box helicase 39A)
- TUBB4B (tubulin beta 4B class IVb)
- RARS1 (arginyl-tRNA synthetase 1)
- SEC16A (SEC16 homolog A, endoplasmic reticulum export factor)
- GTF2I (general transcription factor IIi)
- RAB1A (RAB1A, member RAS oncogene family)
- DARS1 (aspartyl-tRNA synthetase 1)
- EXO5 (exonuclease 5)
- UROD (uroporphyrinogen decarboxylase)
- EEF1G (eukaryotic translation elongation factor 1 gamma)
- VIM (vimentin)
- IARS1 (isoleucyl-tRNA synthetase 1)
- EEF1E1 (eukaryotic translation elongation factor 1 epsilon 1)
- EEF1A1 (eukaryotic translation elongation factor 1 alpha 1)
- CCT8 (chaperonin containing TCP1 subunit 8)
- TUBB (tubulin beta class I)
- HSPA5 (heat shock protein family A (Hsp70) member 5)
- DCD (dermcidin)
- USP26 (ubiquitin specific peptidase 26)
- TSPAN18 (tetraspanin 18)
- PHGDH (phosphoglycerate dehydrogenase)
- EEF1A2 (eukaryotic translation elongation factor 1 alpha 2)
- RPLP0 (ribosomal protein lateral stalk subunit P0)
- EIF4A2 (eukaryotic translation initiation factor 4A2)
- PTBP1 (polypyrimidine tract binding protein 1)
- RPL11 (ribosomal protein L11)
- TUBB6 (tubulin beta 6 class V)
- DNAJC5B (DnaJ heat shock protein family (Hsp40) member C5 beta)

Set: SC-12738 (CSNK2A1)
